Ige-Mediated Allergic Asthma
Homo sapiens, Harmonizome dataset DisGeNET Gene-Disease Associations

Link: https://www.disgenet.org/browser/0/1/0/C1827849
Set type: disease
Association: gene-disease associations curated from genetic association studies
Measurement: genetic association by data aggregation from genome-wide association and other genetic association studies

Genes (128):
- TBXA2R (thromboxane A2 receptor)
- CSF2 (colony stimulating factor 2)
- IL33 (interleukin 33)
- IL13RA2 (interleukin 13 receptor subunit alpha 2)
- POSTN (periostin)
- SMC3 (structural maintenance of chromosomes 3)
- IL4 (interleukin 4)
- IFNGR1 (interferon gamma receptor 1)
- CCL18 (C-C motif chemokine ligand 18)
- IL9 (interleukin 9)
- IL5 (interleukin 5)
- SCGB1A1 (secretoglobin family 1A member 1)
- INPP4A (inositol polyphosphate-4-phosphatase type I A)
- IL18 (interleukin 18)
- CCL5 (C-C motif chemokine ligand 5)
- TNF (tumor necrosis factor)
- VDR (vitamin D receptor)
- FLG (filaggrin)
- EDNRB (endothelin receptor type B)
- MS4A2 (membrane spanning 4-domains A2)
- STAT3 (signal transducer and activator of transcription 3)
- NOS3 (nitric oxide synthase 3)
- HAVCR1 (hepatitis A virus cellular receptor 1)
- CMA1 (chymase 1)
- MPO (myeloperoxidase)
- LTA (lymphotoxin alpha)
- IL13RA1 (interleukin 13 receptor subunit alpha 1)
- IL6 (interleukin 6)
- RAD50 (RAD50 double strand break repair protein)
- IL12B (interleukin 12B)
- TLR2 (toll like receptor 2)
- EDN1 (endothelin 1)
- TGFBR3 (transforming growth factor beta receptor 3)
- CSF2RA (colony stimulating factor 2 receptor subunit alpha)
- NTSR1 (neurotensin receptor 1)
- STAT6 (signal transducer and activator of transcription 6)
- CCR5 (C-C motif chemokine receptor 5)
- GSTM1 (glutathione S-transferase mu 1)
- ORMDL3 (ORMDL sphingolipid biosynthesis regulator 3)
- IRF1 (interferon regulatory factor 1)
- GSTT1 (glutathione S-transferase theta 1)
- CXCL13 (C-X-C motif chemokine ligand 13)
- IL9R (interleukin 9 receptor)
- PARP9 (poly(ADP-ribose) polymerase family member 9)
- IL17F (interleukin 17F)
- CCL7 (C-C motif chemokine ligand 7)
- WDR36 (WD repeat domain 36)
- OXA1L (OXA1L mitochondrial inner membrane insertase)
- TGFB2 (transforming growth factor beta 2)
- MCC (MCC regulator of Wnt signaling pathway)
- SMAD3 (SMAD family member 3)
- TGFB1 (transforming growth factor beta 1)
- IL31 (interleukin 31)
- DPP4 (dipeptidyl peptidase 4)
- IL33R (interleukin 33 receptor)
- GSDMB (gasdermin B)
- ACAA1 (acetyl-CoA acyltransferase 1)
- IFNA1 (interferon alpha 1)
- CD14 (CD14 molecule)
- HLA-DQA1 (major histocompatibility complex, class II, DQ alpha 1)
- LTC4S (leukotriene C4 synthase)
- NAT2 (N-acetyltransferase 2)
- RIOX2 (ribosomal oxygenase 2)
- SPP1 (secreted phosphoprotein 1)
- HLA-DRB1 (major histocompatibility complex, class II, DR beta 1)
- ADRB2 (adrenoceptor beta 2)
- IFNGR2 (interferon gamma receptor 2)
- SERPINE1 (serpin family E member 1)
- NUFIP2 (nuclear FMR1 interacting protein 2)
- NTS (neurotensin)
- MMP9 (matrix metallopeptidase 9)
- PCDH1 (protocadherin 1)
- TLR4 (toll like receptor 4)
- CHIT1 (chitinase 1)
- NFKBIA (NFKB inhibitor alpha)
- CEL (carboxyl ester lipase)
- TIMELESS (timeless circadian regulator)
- CCR3 (C-C motif chemokine receptor 3)
- CRLF2 (cytokine receptor like factor 2)
- DAD1 (defender against cell death 1)
- IL17A (interleukin 17A)
- ARHGEF5 (Rho guanine nucleotide exchange factor 5)
- OPN3 (opsin 3)
- F2RL1 (F2R like trypsin receptor 1)
- SLC27A5 (solute carrier family 27 member 5)
- IFNA13 (interferon alpha 13)
- RBM45 (RNA binding motif protein 45)
- METTL24 (methyltransferase like 24)
- IL1RN (interleukin 1 receptor antagonist)
- IFNG (interferon gamma)
- CFTR (CF transmembrane conductance regulator)
- CHML (CHM like Rab escort protein)
- CTLA4 (cytotoxic T-lymphocyte associated protein 4)
- FOXP3 (forkhead box P3)
- NPSR1 (neuropeptide S receptor 1)
- IL10 (interleukin 10)
- PLA2R1 (phospholipase A2 receptor 1)
- RORA (RAR related orphan receptor A)
- IL25 (interleukin 25)
- IL18R1 (interleukin 18 receptor 1)
- DDO (D-aspartate oxidase)
- SCGB3A2 (secretoglobin family 3A member 2)
- HAVCR2 (hepatitis A virus cellular receptor 2)
- CDHR3 (cadherin related family member 3)
- RIPK2 (receptor interacting serine/threonine kinase 2)
- PTGDR2 (prostaglandin D2 receptor 2)
- AICDA (activation induced cytidine deaminase)
- IL4R (interleukin 4 receptor)
- CD34 (CD34 molecule)
- IL21 (interleukin 21)
- TFIP11 (tuftelin interacting protein 11)
- IL13 (interleukin 13)
- GSTP1 (glutathione S-transferase pi 1)
- ELP1 (elongator acetyltransferase complex subunit 1)
- IL3 (interleukin 3)
- ALOX5 (arachidonate 5-lipoxygenase)
- CCL11 (C-C motif chemokine ligand 11)
- PRRC2A (proline rich coiled-coil 2A)
- ARHGEF28 (Rho guanine nucleotide exchange factor 28)
- ADAM33 (ADAM metallopeptidase domain 33)
- IL1B (interleukin 1 beta)
- IL16 (interleukin 16)
- MYDGF (myeloid derived growth factor)
- AGXT (alanine--glyoxylate aminotransferase)
- GATA3 (GATA binding protein 3)
- CYSLTR2 (cysteinyl leukotriene receptor 2)
- CHIA (chitinase acidic)
- MYB (MYB proto-oncogene, transcription factor)
